Disease: atypical teratoid rhabdoid tumor
Species: Homo sapiens
Database: Alliance of Genome Resources disease annotations
Description: A brain cancer that is usually located in the brain, but can occur anywhere in the central nervous system.
Identifier: DOID:2129
Synonyms: ATRT; atypical teratoid/rhabdoid tumour; atypical teratoid tumor; rhabdoid tumor of the CNS; rhabdoid tumour of the CNS
Parent terms: is a brain cancer; is a teratoma; is a rhabdoid cancer
Evidence codes: IEA electronic annotation; IEP expression pattern

Associated genes (2):
- SMARCB1 (SWI/SNF related BAF chromatin remodeling complex subunit B1): implicated via orthology, IEA based on Smarcb1 (Mmu), Snr1 (Dme)
- GPC3 (glypican 3): marker, IEP PMID:23530909
